Stage IV Gallbladder Cancer AJCC v8
Homo sapiens, DisGeNET, all sources

UMLS: C4525305
Class: Neoplastic Process

Score 0.1 to 0.3 (3):
ERBB2, KRAS, TP53

Score below 0.1, mostly text-mined (364):
CYP1A1 VEGFA IL6 EGFR HIF1A PIK3CA PIK3CB PIK3CD PIK3CG SGCB AKT1 CCK EPHB2 MAPK1 TNF BCL2 CD44 CLIC1 CTNNB1 EZH2 GSTM1 MMP2 MMP9 OGG1 CD274
APOB CASP8 IDH1 PTEN UQCRFS1 ZFX PSCA RIPK1 RALBP1 WIF1 ABCG8 MIR143 APC BIRC3 BMI1 CDKN2A CEACAM5 CRP CCN2 CYP1B1 CYP7A1 DCC DUSP1 ERBB3 GABPA
GLI1 SFN GSTT1 HLA-A MYC NFE2L2 PGF ABCB1 SERPINB5 PIM1 PKM MAPK3 PTGS2 SPOCK1 STAT3 TGFB1 TLR2 TLR4 TPT1 VIM PROM1 PPIG KEAP1 KRR1 TBC1D9
PHLPP1 SSBP2 DKK3 HPGDS STOML2 SYTL2 MEG3 AFAP1-AS1 MALAT1 MIR145 MIR146B TPTE2P1 MINCR H3P10 NAT2 ACTB ADRA2A ADRB3 GRK2 JAG1 AGT AKT2 ALB ALCAM ALDH1A1
ANXA2 BIRC2 APRT FAS FASLG ATP5F1B AXL B2M BDNF BRAF CA9 CALM1 CALM2 CALM3 CCKAR KRIT1 CCNB1 CDC25A CDK2 CDK6 CDKN1A CDKN1C CDO1 CDX2 CETP
CCR5 CCR7 CLDN7 CR1 CSF3 CYP17A1 DNMT1 TYMP EGF EIF4E EMP3 STOM ERCC2 ESR1 FKTN FEN1 FGF3 VEGFD FOXL1 FOXM1 FLNC GATA6 GCNT2 GPC3 GOT1
GSTM3 GSTP1 HDAC1 HDGF HGF HK2 HLA-B HLA-C HSP90AA1 HSPD1 IL10 IL11 ITGA6 EIF6 JAK2 KPNA2 KRT19 STMN1 LASP1 LDHA LEP LEPR LIFR LPP TACSTD2
EPCAM SMAD3 MBD1 MCM2 MDM4 MFAP1 MGMT MIF MLH1 MPG ABCC1 MSH2 MSH3 MT-CO2 MTHFR MUC2 MYBL2 CEACAM6 NME1 NOS2 NT5E NTRK2 PA2G4 PC PDK1
PGK1 PGR PHB1 PIN1 PKLR PML POLG POU5F1 PPP1R10 PRKCE MAPK8 PSAP PVT1 RNASEL ROCK1 RPL6 S100A8 CCL18 CXCL12 MAP2K4 SFRP4 SHBG SHH HLTF SNAI1
SNCG SOD3 SREBF1 SST SULT2B1 TAC1 TACR1 TAGLN TCF12 TERT TGFBR2 TGM2 THBS1 TIMP1 TIMP2 TP53BP2 TP73 TPD52 TRAF3 TRO UCP2 VDR VEGFC VLDLR BEST1
XPC XRCC1 ZBTB16 ST8SIA4 HMGA2 AXIN2 BAP1 SOCS1 EIF3D CFLAR SPHK1 MBD2 SKAP2 CLDN1 IL32 CYP7B1 SCAMP1 CROCC FAM30A SCO2 ABCB6 HIPK3 DLC1 NDRG1 YAP1
CIB2 HTATIP2 OLFM4 TRIM31 RASSF1 NEDD4L BRD4 ELP5 CIZ1 ABI3BP TENM4 GNL3 PLEK2 LATS2 NOX1 FOXP1 BBC3 DKK2 UHRF1 PLCE1 CLDN18 CYP39A1 UBR5 HSD17B7 NLK
WWOX DLL4 RRN3 NSUN2 RNF125 PBRM1 TENM3 EIF5A2 TMPRSS4 TWNK SLC12A9 SEMA6A ACE2 FSD1 SLC25A22 CAMKMT CPEB4 PDCD1LG2 CLPTM1L ARHGAP24 FSD1L AKT1S1 TPTE2 CYTOR NEK7
CREBRF NMRAL2P MACC1 LINC01194 MIR136 MIR182 MIR19A MIR206 MIR223 MIR27A MIR29C MIR30A MIR30D MIR31 MIR33A MIR34A MIR342 MIR370 MIR372 MIR433 SNORA21 POU5F1P3 MNX1-AS1 POU5F1P4 UCA1
SNORA74B MIR33B MIR421 MIR570 MIR663A MUC5B MIR765 HOTAIR LINC01133 COMMD3-BMI1 LINC-ROR NPTN-IT1 IATPR GCASPC
